# mRNA transport

Organism: Bos taurus
Source: Gene Ontology annotations
Aspect: biological process
Evidence codes: IBA biological aspect of ancestor; IEA electronic annotation; ISS sequence or structural similarity

The directed movement of mRNA, messenger ribonucleic acid, into, out of or within a cell, or between cells, by means of some agent such as a transporter or pore.

Genes annotated directly (1):
- ZFP36 (ZFP36 ring finger protein): involved in, IEA; ISS

Genes annotated directly: involved in, IBA (6):
- F1N235
- FXR1 (FMR1 autosomal homolog 1)
- FXR2 (FMR1 autosomal homolog 2)
- HNRNPA2B1 (heterogeneous nuclear ribonucleoprotein A2/B1)
- LOC538435 (heterogeneous nuclear ribonucleoproteins A2/B1)
- SLBP (stem-loop histone mRNA binding protein)

Genes annotated directly: involved in, IEA (5):
- KIF5C (kinesin family member 5C)
- NUP35 (nucleoporin 35)
- NUTF2 (nuclear transport factor 2)
- NXF1 (nuclear RNA export factor 1)
- NXF2 (nuclear RNA export factor 2)

Further genes annotated to more specific terms (46):
- ALYREF (Aly/REF export factor)
- DDX19A (DEAD-box helicase 19A)
- DDX25 (DEAD-box helicase 25)
- DDX39B (DExD-box helicase 39B)
- EIF4A3 (eukaryotic translation initiation factor 4A3)
- EIF4E (eukaryotic translation initiation factor 4E)
- ENY2 (ENY2 transcription and export complex 2 subunit)
- FMR1 (Fragile X messenger ribonucleoprotein 1)
- FYTTD1 (forty-two-three domain containing 1)
- G5E619
- GLE1 (GLE1 RNA export mediator)
- LOC132344734 (nuclear RNA export factor 3-like)
- LOC132346044 (GTP-binding nuclear protein Ran-like)
- LOC615581 (nuclear RNA export factor 3)
- LOC785244 (nuclear RNA export factor 3)
- MAGOH (mago homolog, exon junction complex subunit)
- MCM3AP (minichromosome maintenance complex component 3 associated protein)
- NCBP1 (nuclear cap binding protein subunit 1)
- NCBP2 (nuclear cap binding protein subunit 2)
- NCBP3 (nuclear cap binding subunit 3)
- NUP107 (nucleoporin 107)
- NUP133 (nucleoporin 133)
- NUP160 (nucleoporin 160)
- NUP214 (nucleoporin 214)
- NUP85 (nucleoporin 85)
- NUP93 (nucleoporin 93)
- NXF3 (nuclear RNA export factor 3)
- NXT1 (nuclear transport factor 2 like export factor 1)
- NXT2 (nuclear transport factor 2 like export factor 2)
- PABPN1 (poly(A) binding protein nuclear 1)
- PCID2 (PCI domain containing 2)
- POLDIP3 (DNA polymerase delta interacting protein 3)
- RAN (RAN, member RAS oncogene family)
- RBM15B (RNA binding motif protein 15B)
- SARNP (SAP domain containing ribonucleoprotein)
- SEM1 (SEM1 26S proteasome subunit)
- SRSF3 (serine and arginine rich splicing factor 3)
- THOC1 (THO complex subunit 1)
- THOC2 (THO complex subunit 2)
- THOC3 (THO complex subunit 3)
- THOC5 (THO complex subunit 5)
- THOC6 (THO complex subunit 6)
- THOC7 (THO complex subunit 7)
- TPR (translocated promoter region, nuclear basket protein)
- XPO1 (exportin 1)
- ZC3H11D (zinc finger CCCH-type containing 11D)

Identifier: GO:0051028
Parent terms: is a RNA transport
Child terms with annotated genes: mRNA export from nucleus (49)
